Relations of Homo sapiens PTCH2 in MSigDB transcription factor motif sets, through Pathway Commons

PTCH2 has its expression controlled by GTF2A1; GTF2A2; HNF1A; LEF1; MECOM; MIF; PAX2; PAX5; POU1F1; REPIN1; SP1; TFAP4; TLX2; ZBTB18; ZIC1; ZIC2; ZIC3.